# SP1 (mouse)

Organism: Mus musculus
Source: Enrichr library TRANSFAC and JASPAR PWMs
Set type: genes with a predicted binding motif of a transcription factor near the promoter
Resource: http://jaspar.genereg.net/html/DOWNLOAD/

Genes (2359):
Marchf11, Septin11, 1110004F10Rik, 1110038F14Rik, 1700016H13Rik, 1700018A14Rik, 1700025G04Rik, 1700113H08Rik, Septin2, 2310022B05Rik, 2900026A02Rik, 4831426I19RIK, 4930524B15Rik, Septin5, 5031439G07Rik, Marchf6, Marchf7, Septin8, Marchf9, Septin9, 9930012K11Rik, A930018P22Rik, AA415398, AA960436, Aamdc,
Aatk, Abcc8, Abcd1, Abcg2, Abhd10, Abhd15, Abhd17a, Abhd17c, Abl2, Abtb1, Acaa1a, Acan, Acap3, Acat3, Ace, Ache, Aco2, Acox1, Acsl1, Acss2, Actg1, Actl11, Actr10, Acvr1, Acvr1b,
Acvr2b, Adam15, Adamts14, Adamts7, Adcy1, Adcy2, Adcy5, Adcy6, Adcy8, Add3, Adgrb2, Adgrb3, Adgrg5, Adgrl1, Adi1, Adnp, Adnp2, ADSS, Aebp2, Afap1, Afdn, Aff1, Aff4, Afg2a, Afg3l2,
Agap1, Agap2, Agap3, Agbl5, Ager, Agmat, Ago2, Ago4, Agpat1, Agpat2, Agpat4, Agtpbp1, Agtr1a, Ahdc1, Ahr, Ahsa2, AI118078, AI316807, AI467606, AI597468, AI837181, Ajap1, Ajm1, AK129341, Ak4,
Akap12, Akap8, Akt1, Alg12, Alk, Alpl, Amigo2, Amz2, Ank1, Ankdd1b, Ankrd13a, Ankrd13d, Ankrd27, Ankrd28, Ankrd35, Ankrd40, Ankrd50, Anks1b, Ano10, Ap5b1, Apba1, Apbb1, Apeh, Aph1c, Aplp2,
Arap2, Arap3, Arf5, Arfgef2, Arhgap12, Arhgap20, Arhgap10, Arhgap21, Arhgap33, Arhgap35, Arhgdia, Arhgdig, Arhgef1, Arhgef11, Arhgef17, Arhgef2, Arhgef40, Arhgef7, Arid1a, Arid1b, Arid2, Arid3a, Ark2c, Arl4a, Arl6ip6, Arln,
Armc10, Armc2, Armh1, Arpc1b, Arpc4, Arrb1, Arrdc2, Art1, Dok1, Art5, Artn, Ascc1, Asf1a, Asic2, Bnc1, Aspg, Aspscr1, Asxl1, Asxl3, Atf1, Atf2, Atf3, Atf5, Atf7, Atg12, Atg4b,
Atn1, Atp10d, Atp11a, Atp11b, Atp11c, Atp1b3, Atp2a1, Atp2a2, Atp2b1, Atp6v1a, Atp6v1g1, Atp8a2, Atp9a, Atraid, Atxn2, Atxn7l3, AU040320, Auts2, AW554918, AW555464, Axin1, Axin2, B3gat3, B3gnt2, B3gnt8,
B4galnt4, B4galt1, B4galt2, B4galt5, B9d2, Bacc1, Bach1, Bag4, Bahd1, Baiap2, Baiap2l1, Banf1, Banp, Barx1, Basp1, Batf3, Bbc3, Bbip1, BC005537, BC005764, BC013529, BC046404, BC048644, Bcap31, Bcar1,
Bcl11a, Bcl11b, Bcl3, Bcl6, Bcl7c, Bcl9l, Bcor, Bcorl1, Bcr, Begain, Bend3, Bend4, Bend6, Bhlhe40, Bhlhe41, Bicc1, Bicdl1, Bid, Bltp1, Bltp2, Bltp3a, Blvrb, Blzf1, Bmi1, Bmp2k,
Bmp7, Bmpr1a, Bmpr2, Bnip3, Boll, Bptf, Brat1, Brd1, Brd10, Brd2, Brd3, Brd4, Brd9, Brf1, Bri3bp, Brpf1, Brpf3, Brsk2, Brwd1, Btbd6, Bzw2, C1galt1, C1galt1c1, C1ql1, C1qtnf12,
C2cd4c, C5ar2, C80913, Ca10, Cabp7, Cacna1a, Hpca, Cacna1c, Cacna1d, Cacna1h, Cacna2d1, Cacna2d3, Cacng4, Cactin, Cadm4, Calb2, Camk2b, Camk2d, Camk2g, Camk2n1, Camk2n2, Camp, Camsap1, Camta1, Canx, Capn1,
Capn5, Caprin1, Capzb, Card10, Card11, Carm1, Carnmt1, Cask, Caskin1, Caskin2, Casp3, Casp9, Catsper1, Catsper4, Cbarp, Cbfa2t2, Cbfa2t3, Cbfb, Cbln1, Cbx2, Cbx8, Ccdc148, Ccdc158, Ccdc32, Ccdc85c,
Ccdc9, Ccdc92, Cchcr1, Ccl27a, Ccl27al, Ccl27b, Ccm2, Ccnd3, Ccne1, Ccne2, Ccnk, Ccnyl1, Cct2, Cd151, Cd300lg, Cd99l2, Cdc37, Cdc42bpa, Cdc42bpb, Cdc42ep3, Cdc42ep4, Cdc50b, Cdca4, Cdh15, Cdh2,
Cdh4, Cdk14, Cdk2ap1, Cdk5r1, Cdk5rap1, Cdk8, Cdk9, Cdkn1c, Cdkn2a, Cdkn2c, Cds1, Cdv3, Cdyl, Cdyl2, Cebpb, Cecr2, Celf1, Celf4, Celf6, Celsr1, Celsr3, Cenpc1, Cep43, Cep55, Cep95,
Cfap57, Cfap90, Cflar, Cggbp1, Chchd7, Chd1, Chd4, Chd6, Chd7, Chka, Chmp5, Chpf, Chpt1, Chst1, Chst8, Chsy1, Chtf8, Cib1, Cibar2, Cic, Ckap4, Clcf1, Clcn2, Cldn3, Clmn,
Clstn1, Cmip, Cmtm4, Cmtm6, Cndp2, Cnih2, Cnnm4, Cnot2, Cnot4, Cnot6l, Cnot9, Cnpy3, Cnr1, Cntfr, Coa7, Coasy, Cobll1, Col11a2, Cops7a, Coro1c, Coro2a, Coro6, Cox4i1, Cox6b2, Cpeb1,
Cpeb2, Cpm, Cpne5, Cpt1a, Cpt1b, Cpt2, Crabp2, Crebbp, Crebzf, Crhr1, Crip2, Crlf1, Crlf2, Crmp1, Crocc, Crtac1, Crygc, Cryzl1, Csnk1e, Csnk1g1, Csnk2a2, Cstf2, Ctbp1, Ctbp2, Ctcf,
Ctdsp2, Ctdspl, Ctnna1, Ctnnb1, Ctnnbip1, Cttnbp2nl, Ctu2, Cuedc1, Cul3, Cul4a, Cul9, Cuta, Cux1, Cxxc5, CYHR1, Cyp11a1, Cyp2s1, Cyp46a1, Cyp4f17, Cyrib, Cysrt1, Cystm1, Cyth2, D5Ertd579e, D630003M21Rik,
D630045J12Rik, Dact1, Dact3, Dag1, Daxx, Dazap2, Dbn1, Dbndd1, Dbndd2, Dcaf15, Dcbld1, Dchs1, Dck, Dctn1, Dcun1d4, Ddit3, Ddit4, Ddr1, Ddx50, Ddx54, Ddx6, Dek, Dennd1a, Dennd4b, Dgcr2,
Dgkd, Dhfr, Dhh, Hrh2, Dio3, Dip2a, Dipk1a, Dipk2a, Diras1, Dlg1, Dlgap3, Dlgap4, Dll4, Dmxl2, Dnaaf5, Dnaja4, Dnajc21, Dnmt3a, Dnpep, Dock6, Dock9, Dok7, Dop1b, Dppa5a, Dpy19l1,
Dpysl2, Drap1, Drc10, Dse, Dsel, Dstn, Dtnb, Dtx1, Dusp1, Dusp2, Dusp5, Dusp7, Dusp9, Dut, Dvl1, Dvl2, Dynll2, Dyrk1a, Dyrk2, Dzank1, E130308A19Rik, E2f1, E2f7, E2f8, Eaf2,
Ebf4, Ebna1bp2, Eci1, Eda, Eea1, Eef1d, Efcab11, Efcab6, Efemp2, Efna1, Efna3, Efna5, Efnb2, Egfl7, Egfl8, Egln1, Egln2, Egr3, Ehmt1, Ehmt2, Eif1ax, Eif4e3, Eif5a2, Elavl2, Elf1,
Elk4, Ell3, Elmo3, Elovl7, Emc8, Eml3, Eml4, Eml5, Emx1, Enah, Eno1, Enoph1, Entpd2, Eola1, Ep300, Hlf, Epb41, Epb41l2, Epc2, Epha10, Epha8, Ephx2, Epn2, Eps15, Erbin,
Erc1, Erlin2, Espn, Esrra, Etnk2, Ets1, Evi5l, Evl, Ewsr1, Exoc6, Ezr, F13a1, Fads3, Fah, Fam110b, Fam117b, Fam120a, Fam131c, Fam13c, Fam174c, Fam20b, Fam217b, Fam221a, Fam241a, Fam72a,
Fam76a, Fam78a, Fam78b, Fance, Far1, Farp1, Farp2, Fas, Fblim1, Fbn2, Fbrsl1, Fbxl13, Fbxl14, Fbxl19, Fbxl20, Fbxl21, Fbxl3, Fbxo11, Fbxo17, Fbxo2, Fbxo3, Fbxo30, Fbxo31, Fbxo36, Fbxo41,
Fbxo44, Fbxo46, Fbxo6, Fbxw7, Fcho1, Fchsd2, Fdxr, Fem1c, Fermt2, Fez2, Ffar4, Fgf12, Fgf18, Fgf3, Fgf8, Fgfr3, Fgfrl1, Fhip2a, Fhl1, Fhl3, Fhl4, Fhod1, Ficd, Figla, Fis1,
Fiz1, Flii, Fnbp1, Fndc3b, Fndc3c1, Fnip1, Fnip2, Fosl2, Foxd2, Foxd3, Foxf1, Foxh1, Foxk1, Foxk2, Foxm1, Foxn4, Foxo1, Foxo3, Foxo6, Foxp4, Fpgt, Frmd5, Frmd6, Frs3, Fut7,
Fxr1, Fxyd7, Fzd10, Fzd2, Fzd4, Fzd5, G0s2, Gabrb3, Gabrd, Galnt1, Galnt2, Gamt, Gan, Garin5a, Gata2, Gatad1, Gatad2a, Gatd1, Gbx1, Gcc1, Gclc, Gclm, Rgs16, Gdf11, Gdi1,
Gdpgp1, Gen1, Gga3, Ggh, Ggn, Ggnbp2, Ggps1, Gins2, Git1, Git2, Gjb2, Gjc1, Gk, Gkap1, Glb1, Glcci1, Gli2, Gli3, Glis2, Glmn, Gls, Glt28d2, Gltp, Gm10406, Gm2a,
Gm5464, Gm7244, Gmeb1, Gmfg, Gmip, Gmppb, Gna12, Gna15, Gnao1, Gnaq, Gnas, Gnaz, Gnb1, Gnb4, Gng10, Gng13, Gng5, Gnl1, Gnl3, Gnpnat1, Golga2, Golm2, Gp1bb, Gpbp1, Gpc1,
Gpha2, Gpr108, Gpr146, Gpr153, Gpr155, Gpr157, Gpr162, Gpr3, Gpr68, Gprc5c, Gprin1, Gprin2, Gps1, Gpx4, Gpx7, Grb10, Grb2, Grcc10, Grid1, Grik3, Grik5, Grin2a, Grina, Grk2, Grk6,
Grsf1, Grtp1, Gsc, Gse1, Gstz1, Gtf2a1, Gtpbp2, Gtpbp6, Gucd1, Gxylt1, Gzf1, H2az1, H2az2, H3c14, H3c15, H3f3a, Hapstr1, Hbegf, Hcfc1, Hcn2, Hcn4, Hdac1, Hdac3, Hdac6, Hdac7,
Hddc2, Hdgfl2, Hectd2, Heg1, Helz, Hes1, Hexd, Hey1, Hic1, Hid1, Hif3a, Hip1r, Hipk2, Hivep1, Hivep2, Hivep3, Hk1, Hmces, Hmg20b, Hmga1, Hmga1b, Hmgn1, Hmx1, Hmx3, Hnrnpd,
Hnrnpdl, Hnrnpf, Hnrnph3, Hnrnpl, Hnrnpr, Hnrnpu, Homer1, Homer2, Hook2, Hoxa1, Hoxa13, Hoxa4, Hoxb7, Hoxc13, Hoxd11, Hoxd13, Hoxd8, Hp1bp3, Hpcal1, Hpn, Hr, Hras, Hrh3, Hs3st6, Hs6st1,
Hsd11b2, Hsp90aa1, Hsp90ab1, Hspa4l, Hspa8, Hspd1, Hspe1, Hspg2, Htr6, Hyal2, Iah1, Id1, Id4, Idh2, Ifitm10, Ifnar1, Ifngr2, Ift25, Igf1r, Igf2, Igf2bp1, Igf2bp2, Igfbp5, Igsf21, Igsf3,
Igsf8, Ikzf2, Il17b, Il3ra, Il4i1b, Immp2l, Impa2, Inca1, Inf2, Ing1, Ing2, Ing5, Inhbb, Inip, Ino80, Inpp5a, Inppl1, Rif1, Insl6, Insm1, Insrr, Insyn2a, Ints6, Ipo5, Iqgap2, Irf2bp2,
Irf5, Irs1, Irs2, Irx2, Irx3, Irx5, Isca2, Itga6, Itgb1, Itgb5, Itm2b, Bri3, Itpk1, Itpr3, Itsn1, Jade1, Jade2, Jag2, Jak2, Jarid2, Jkamp, Jmjd1c, Jmjd4, Jph3, Jpt1,
Junb, Kansl1, Kansl1l, Kat6a, Kat6b, Kazald1, Kazn, Kcmf1, Kcna4, Kcnb1, Kcnc2, Kcnc3, Kcnc4, Kcng3, Kcnh2, Kcnh4, Kcnh7, Kcnj8, Kcnk3, Kcnk9, Kcnma1, Kcnmb1, Kcnmb4, Kcnn2, Kcnq3,
Kcnq4, Kcnt1, Kcp, Kctd1, Kctd15, Kctd19, Kctd21, Kdm1b, Kdm2b, Kdm2a, Kdm3a, Kdm4b, Kdm6b, Khdrbs3, Kif13a, Kif1c, Kif21b, Kif26a, Kif26b, Kif2a, Kif7, Kifc2, Klf10, Klf11, Klf13, Klf16,
Klf2, Klf3, Klf4, Klhdc3, Klhl14, Klhl17, Klhl2, Klhl26, Klhl7, Mafa, Kmt2a, Kmt2c, Knl1, Kpna1, Kpna3, Kpnb1, Kras, Kremen1, Krt79, Krt80, Krtcap2, Krtcap3, Ksr2, L3hypdh, L3mbtl3,
Lamc1, Lamtor2, Larp1, Larp1b, Larp4b, Lasp1, Lats2, Lbx1, Lcorl, Ldb1, Ldlrad4, Lef1, Lemd1, Leng9, Leprot, Lfng, Lhx3, Lhx4, Lhx6, Lif, Limd1, Limd2, Limk1, Lin54, Lin9,
Tbx1, Lix1l, Lkaaear1, Llgl1, Llgl2, Lman1, Lmnb1, Lmo4, Lmx1a, Lmx1b, Lnpep, Lnx2, LOC100504473, Lonrf1, Loxl2, Loxl3, Loxl4, Lpcat1, Lpcat3, Lpgat1, Lpin1, Lpin2, Lrba, Lrch3, Lrfn1,
Lrfn3, Lrfn4, Lrig1, Lrp1, Lrp12, Lrrc10b, Lrrc3, Lrrc36, Lrrc42, Lrrc56, Lrrc63, Lrrc73, Lrrc8b, Lrrc8d, Lrrc8e, Lrrfip1, Lrriq3, Lsm1, Lsm14b, Ltap1, Ltbp4, Ltbr, Lurap1, Ly6g6e, Ly6h,
Lynx1, Lypd1, Lypd6b, Lyzl4, Lzts2, Macf1, Macir, Maco1, Macrod2, Macroh2a1, Mad2l2, Mafb, Mafg, Mageh1, Magi1, Magi3, Malt1, Man1a2, Man2a1, Map1s, Map2k1, Map2k7, Map3k1, Map3k15, Map3k9,
Map4, Map4k2, Map4k3, Map4k4, Map7d1, Mapk11, Mapk12, Mapk1ip1, Mapk1ip1l, Mapk3, Mapk4, Mapk6, Mapk7, Mapk8, Mapk8ip1, Marf1, Mark4, Mast2, Maz, Mb21d2, Mbd2, Mbd3, Mbd6, Mboat2, Lpcat4, Mboat7,
Mbtd1, Mcrip1, Mdfi, Mdga1, Mdh2, Mdk, Mea1, Med13, Med13l, Mef2d, Megf8, Memo1, Mepce, Metap1, Metrnl, Mettl2, Mex3a, Mex3b, Mex3c, Mex3d, Mfap3l, Mfsd11, Mfsd2b, Mgat3, Mgat4b,
Micall1, Micu1, Midn, Mief2, Mier3, Mif-ps6, Mims2, Mki67, Mkrn2, Mlf2, MLL2, Mllt1, Mllt11, Mllt3, Mllt6, Mmd2, Mmgt2, Mmp17, Mmp23, Mmp24, Mmrn2, Mn1, Mnt, Mgat2, Mon2,
Morc2a, Morn1, Pfn2, Mphosph10, Mplkip, Mpp3, Mpp7, Mpped1, Mpped2, Mprip, Mpzl1, Mrpl14, Mrpl2, Mrpl23, Mrpl34, Mrpl38, Mrpl40, Mrps6, Mms19, Msh3, Msh5, Msi1, Msi2, Msl1, Mta1,
Mtcl1, Mtcl2, Mturn, Muc1, Mxd1, Mxd3, Mxi1, Mxra8, Myadm, Mybl1, Myo10, Myo1c, Myo1d, Myo5b, Myo9a, Myog, Myrip, N28178, N4bp3, Nab1, Nab2, Nabp1, Nampt, Nat3, Nckap1,
Nckipsd, Ncoa1, Ncor2, Ndufa11, Ndufaf3, Ndufc2, Necab2, Nectin1, Nectin2, Nectin3, Nedd4l, Nefl, Nefm, Nek1, Nek8, Neurl1a, Neurl1b, Neurl3, Nfatc1, Nfatc2, Nfatc4, Nfe2l1, Nfe2l2, Nfia, Nfib,
Nfil3, Nfix, Nfkb1, Nfyb, Ngly1, Nherf1, Nherf4, Nhsl3, Ninj1, Nipsnap2, Nisch, Nkain1, Nkg7, Nktr, Nkx2-1, Nkx6-1, Nlgn2, Nln, Nmt2, Nnt, Nodal, Nol4l, Nopchap1, Notch1, Notch3,
Nova1, Nova2, Npas2, Npas4, Npc1, Npepps, Nphp3, Npr2, Nr1d2, Nr2f1, Nr2f2, Nr2f6, Nr3c2, Nr4a1, Nr4a2, Nras, Nrbp1, Nrbp2, Nrep, Nrg3, Nrn1, Nrros, Nrtn, Nsun2, Nsun6,
Nt5c2, Ntan1, Ntmt1, Ntn3, Ntrk1, Ntrk3, Nuak1, Nub1, Nudt10, Nudt11, Nudt14, Nudt3, Nudt4, Nudt6, Numbl, Nup62, Nxph4, Nyap1, Oaz1, Oaz2-ps, Odf2, Ogfod3, Ogfrl1, Olfm1, Onecut1,
Onecut2, Opn3, Optc, Orai1, ORF61, Osbp2, Otud1, Otud4, Otud7b, Ovol1, P2rx2, P2ry2, P3h4, Pabpc1, Pacrg, Pacs1, Pacs2, Pacsin1, Pacsin3, Paip1, Pak2, Pals1, Pals2, Pam, Pan3,
Panx2, Paox, Papln, Pag1, Papss1, Paqr3, Paqr8, Paqr9, Pard6b, Parvb, Patz1, Pawr, Pax1, Pbrm1, Pbx2, Pbx3, Pcbd1, Pcbp1, Pcbp2, Pcbp3, Pcbp4, Pcdh10, Pcgf2, Pcid2, Pcnx1,
Pcsk4, Pdcd4, Pdcd5, Pde10a, Pde4a, Pde5a, Pde7a, Pde8a, Pdgfa, Pdlim1, Pdlim4, Pdp1, Pdpk1, Pds5a, Pds5b, Pepd, Pfn1, Pgbd5, Pgghg, Pgm3, Pgpep1, Pgrmc2, Phactr2, Phax, Phc2,
Phf1, Phf10, Phf13, Phf19, Phf2, Phf20, Phf21a, Phf21b, Phf5a, Phf7, Phip, Phlda1, Phlda2, Phlpp1, Phox2a, Phtf2, Phyhipl, Pi4k2b, Pianp, Pias1, Pias3, Pias4, Picalm, Pigp, Pigv,
Pik3cb, Pik3r1, Pim1, Pip4k2a, Pip4k2b, Pip4p1, Pip5k1b, Pip5k1c, Pja2, Pkdcc, Pkn2, Pknox1, Pkp2, Pkp4, Plag1, Plat, Plcb2, Plcb3, Plcd1, Plcg1, Plcl2, Pld2, Plec, Plekha5, Plekhf2,
Plekhg1, Plekhg3, Plekhg6, Plekhm3, Plekho1, Plekho2, Plin3, Plk5, Plpp1, Plxdc1, Plxna1, Plxnb1, Plxnc1, Plxnd1, Pmepa1, Pmm1, Pnck, Pnma2, Pnp2, Pnpla2, Pnpla3, Podxl, Pofut1, Pogk, Pole,
Polr1b, Polr1d, Polr2h, Pomt2, Pou2f1, Pou3f1, Pou3f2, Pou3f3, Ppa1, Ppara, Ppfibp1, Ppia, Ppm1a, Ppp1ca, Ppp1cc, Ppp1r12a, Ppp1r13b, Ppp1r14a, Ppp1r14b, Ppp1r16a, Ppp1r2, Ppp1r21, Ppp1r26, Ppp1r3d, Ppp2r2d,
Ppp2r3a, Ppp2r3d, Ppp2r5a, Ppp2r5c, Ppp3ca, Ppp3cb, Ppp4r1, Ppp4r2, Ppp4r4, Ppp6r1, Pptc7, Prdm16, Prdx6, Prex1, Primpol, Prkaa1, Prkab2, Prkaca, Prkag1, Prkar1b, Prkce, Prkcz, Prkra, Prmt2ip, Prpf40a,
Prpf40b, Prr12, Prr18, Prr3, Prr5, Prrc1, Prrc2b, Prrx2, Prss12, Prss27, Prss44, Psip1, Psma7, Ptbp2, Ptbp3, Pten, Ptges3, Ptgfrn, Ptgr3, Pth1r, Ptma, Ptms, Ptp4a2, Ptpn11, Ptpn12,
Ptpn13, Ptpn14, Ptpn2, Ptpn5, Ptpn6, Ptprj, Ptprt, Purb, Purg, Pusl1, Pwwp3a, Pwwp4b, Pxdc1, Pxmp2, Pycr3, Pygo1, Qki, Qrich1, Qser1, Qsox2, Rab10, Rab11fip4, Rab1b, Rab22a, Rab28,
Rab2b, Rab35, Rab3d, Rab3ip, Rab40c, Rab43, Rab44, Rac1, Rac3, Radil, Rai14, Rai2, Ralgds, Ralgps1, Ralgps2, Raly, Ran, Ranbp9, Rap1b, Rap1gds1, Rap2a, Rap2c, Rapgef3, Rapgefl1, Rara,
Rarg, Rasal1, Rasd2, Rasgef1a, Rasgrp2, Rassf3, Rassf5, Rassf7, Rb1, Rbbp7, Rbm15b, Rbpj, Rbpjl, Rbpms, Rbpms2, Rc3h1, Rcan3, Rcn3, Rcor1, Rcor2, Rcor3, Rdh10, Reck, Reep3, Reep5,
Reep6, Rel, Relb, Rell1, Rell2, Reln, Rest, Retreg1, Rev1, Rev3l, Rffl, Rflnb, Rfng, Rfx1, Rfx2, Rgl3, Rgma, Rgmb, Rgs10, Rgs11, Rgs12, Rgs9bp, Rhbdd3, Rhbdl3, Rhog,
Rhoq, Rhpn2, Ric8a, Rictor, Rigi, Rimklb, Rims2, Riox2, Ripor1, Ripply3, Rita1, Rmnd5a, Rnd2, Rnf103, Rnf126, Rnf138, Rnf139, Rnf150, Rnf157, Rnf166, Rnf19a, Rnf19b, Rnf2, Rnf208, Rnf24,
Rnf34, Rnf38, Rnf44, Rnpc3, Rnpepl1, Ro60, Rock2, Rom1, Rpf1, Rpl36al, Rpl38, Rpl7, Rprd1a, Rprml, Rps6ka1, Rps6ka3, Rps6ka5, Rrad, Rragd, Rras, Rrbp1, Rreb1, Rtbdn, Rtkn2, Rtn2,
Rtn4, Rtn4r, Rtn4rl2, Rundc3b, Rwdd2a, Rxra, Rxylt1, Rybp, Ryk, Ryr1, S100pbp, Sack1h, Sall3, Samd1, Samd14, Samd4b, Sanbr, Sap30, Sar1a, Sart1, Satb1, Sav1, Saxo2, Sbf2, Sbno1,
Scaf1, Scaf11, Scmh1, Scn1b, Scn5a, Scn8a, Scn9a, Scrib, Scrt1, Sct, Sdf4, Sdk1, Sec16a, Sec23a, Sec24b, Sec63, Sel1l3, Sema3f, Sema4g, Sema5a, Sema6b, Sema6c, Senp8, Serf2, Serinc2,
Serp2, Serpine2, Sertad2, Sertad4, Sestd1, Setbp1, Setd1a, Setd2, Setd3, Setd5, Wbp4, Sfmbt1, Sfmbt2, Sfr1, Sp5, Sgk3, Sgms1, Sgsm2, Sgtb, Sh2b2, Sh2b3, Sh3bp4, Sh3glb1, Sh3glb2, Sh3kbp1,
Shank3, Shb, Shc2, Shc4, Shf, Shisa6, Shkbp1, Shoc2, Siah1a, Siah2, Siglecg, Sik1, Sik2, Sin3a, SIP1, Sipa1l1, Sirpa, Sirt1, Siva1, Six2, Six5, Six6, Ski, Skil, Skor1,
Slain2, Slc11a2, Slc12a2, Slc17a7, Slc18a3, Slc19a1, Slc20a1, Slc20a2, Slc22a21, Slc22a23, Slc25a1, Slc25a19, Slc25a39, Slc25a51, Slc29a1, Slc29a4, Slc30a1, Slc30a3, Slc35f3, Slc35f5, Slc35g1, Slc38a1, Slc38a2, Slc39a5, Slc39a7,
Slc41a3, Slc44a1, Slc45a1, Slc45a3, Slc4a7, Slc52a3, Slc5a3, Slc5a6, Slc66a1, Slc66a2, Slc6a6, Slc7a2, Slc8a2, Slc9a2, Slc9a5, Slit3, Sltm, Smad2, Smad4, Smad5, Smad6, Smad7, Smarcc1, Smarcc2, Smarcd2,
Smchd1, Smg7, Smim1, Smim15, Smim17, Smoc1, Smpd5, Smurf1, Smurf2, Snai1, Snap47, Snap91, Snapc2, Sncg, Snrk, Snrpd3, Snta1, Snx3, Snx31, Snx6, Snx9, Socs2, Socs3, Socs5, Socs7,
Sod1, Sorcs3, Sos2, Sost, Sowahc, Sox1, Sox11, Sox12, Sox14, Sox2, Sox8, Sp1, Sp3, Sp4, Spag9, Spata1, Spata31d1d, Spdya, Specc1, Spen, Spib, Spin1, Spire2, Spmap2l, Spmip4,
Spmip5, Spns2, Spop, Sppl3, Spred1, Spred3, Spry4, Spryd7, Spsb3, Sptan1, Sptbn4, Srbd1, Src, Srcin1, Srd5a1, Srm, Srrm4, Srsf2, Ss18l1, Ssbp2, Ssbp3, Ssbp4, Ssh1, Sstr5, St3gal2,
St3gal4, Stag1, Stag2, Stag3, Stard10, Stard6, Stau2, Stim1, Stk17b, Stk24, Stk3, Stk32c, Stkld1, Stmn1, Stox1, Stt3b, Stub1, Stx17, Stx1a, Styx, Styxl1, Sugct, Sun2, Suox, Supt3,
Supt4a, Surf4, Svip, Swi5, Syce2, Sympk, Syncrip, Syndig1l, Synj2, Sypl1, Syt14, Tab2, Taf4, Taf5l, Tafa5, Tagap1, Tanc2, Tapt1, Tars3, Tbc1d10b, Tbc1d10c, Tbc1d23, Tbkbp1, Tbl1x, Tbl1xr1,
Tbl2, Tbx2, Tbx20, Tbx21, Tcea3, Tcf12, Tcf15, Tcf7, Tcf7l2, Tcfl5, Tcl1, Tcta, Tcte2, Tdp1, Tdrd3, Tdrd5, Tead1, Tead3, Tef, Tent4a, Tent4b, Tent5c, Tesmin, Tex2, Tex56,
Tfap2c, Tfdp1, Tfeb, Tgfb1, Tgfbr1, Tgif2, Thap11, Thap4, Thoc7, Thra, Tigd5, Timcc, Timeless, Tjp1, Tlcd1, Tlcd3b, Tle2, Tle4, Tle5, Tlk1, Tlk2, Tlx2, Tm6sf2, Tmcc2, Tmed7,
Tmeff1, Tmem120a, Tmem131, Tmem131l, Tmem151b, Tmem161b, Tmem164, Tmem170b, Tmem184a, Tmem184b, Tmem198, Tmem200b, Tmem229b, Tmem240, Tmem256, TMEM28, Tmem42, Tmem44, Tmem51, Tmem53, Tmem60, Tmem63b, Tmem64, Tmem65, Tmem88,
Tmod1, Tmppe, Tmsb10, Tmtc4, Tmub2, Tnfaip3, Tnfaip8, Tnfrsf19, Tnfsf13b, Tnk2, Tnnc1, Tnnc2, Tnni2, Tob1, Tob2, Tomm34, Tomm6, Tox, Tox3, Tox4, Tpcn1, Tpm2, Tpm4, Tpmt, Tppp3,
Tprg1l, Tpst2, Trabd, Trabd2b, Traf3, Trafd1, Tram2, Trappc10, Trarg1, Trdmt1, Trerf1, Trib1, Trim14, Trim24, Trim27, Trim42, Trim46, Trim63, Trim67, Trim8, Trio, Triobp, Trip10, Trip12, Trip13,
Trip4, Trmt1, Trmt2a, Trp53bp2, Trp53i13, Trpc1, Trpc5os, Trrap, Tsc22d1, Tsc22d2, Tsen34, Tsen54, Tshz1, Tshz3, Tspan11, Tspan14, Tspan17, Tspan9, Tsr1, Ttbk1, Ttc19, Ttc6, Ttyh3, Tubb3, Tvp23b,
Tyro3, U2af2, Uap1, Ubac1, Ubap2l, Ubash3b, Ube2d3, Ube2e1, Ube2e2, Ube2e3, Ube2o, Ube2r2, Ube2s, Ube3b, Ubp1, Ubqln2, Ubqln4, Ubr5, Ubtd1, Ubtd2, Ubtf, Uchl5, Uevld, Ugcg, Ugp2,
Ugt8a, Uhmk1, Uhrf2, Uimc1, Unc5a, Ung, Unkl, Upf1, Uqcrq, Urad, Usf2, Usf3, Usp12, Usp22, Usp25, Usp28, Usp31, Usp32, Usp34, Usp42, Usp43, Usp49, Usp53, Usp7, Utp4,
Vamp2, Vapa, Vasp, Vat1, Vav1, Vav2, Vax2, Vcl, Vdr, Vegfb, Vezf1, Vgf, Vipr1, Vkorc1l1, Vmac, Vmn1r90, Vps13c, Vps26c, Vps35l, Vps37d, Vps4a, Vps9d1, Vstm2l, Wac, Wdfy2,
Wdr1, Wdr18, Wdr91, Wee2, Wipi1, Wiz, Wnt10b, Wnt2b, Wnt3a, Wnt4, Wnt6, Wnt7b, Wnt9a, Wrn, Wsb2, Wtap, Wtip, Wwc2, Wwp2, Xkr7, Xkr8, Xpr1, Xrcc3, Xrcc6, Xylt2,
Yaf2, Yars1, Ybx2, Ypel5, Yrdc, Ywhab, Ywhah, Ywhaq, Yy1, Zbed4, Zbtb1, Zbtb10, Zbtb12, Zbtb14, Zbtb2, Zbtb22, Zbtb25, Zbtb34, Zbtb35, Zbtb37, Zbtb4, Zbtb42, Zbtb44, Zbtb46, Zbtb47,
Zbtb7a, Zbtb7b, Zbtb7c, Zc3h4, Zcchc14, Zcchc2, Zcchc24, Zcwpw1, Zdbf2, Zdhhc18, Zdhhc2, Zdhhc20, Zdhhc22, Zeb2os, Zfand1, Zfand3, Zfand5, Zfas1, Zfhx3, Zfp217, Zfp236, Zfp276, Zfp296, Zfp318, Zfp362,
Zfp367, Zfp36l1, Zfp36l2, Zfp407, Zfp423, Zfp438, Zfp444, Zfp467, Zfp513, Zfp516, Zfp524, Zfp536, Zfp563, Zfp592, Zfp609, Zfp618, Zfp664, Zfp687, Zfp696, Zfp697, Zfp703, Zfp706, Zfp764l1, Zfp768, Zfp771,
Zfp777, Zfp78, Zfp784, Zfp800, Zfp821, Zfpm1, Zfr, Zfr2, Zfta, Zfyve21, Zic2, Zkscan6, Zmat1, Zmiz1, Zmiz2, Zmym2, Zmym4, Zmym5, Znfx1, Znrf2, Znrf3, Sp2, Zswim4, Zswim5, Zswim6,
Zyg11a, Zyx, Zzz3
